Organism: Aspergillus nidulans FGSC A4
Source: Gene Ontology annotations
Aspect: molecular function
Evidence codes: IBA biological aspect of ancestor; IEA electronic annotation

Genes annotated directly (3):
- ANIA_00228 (MCM DNA helicase complex subunit MCM6): contributes to, IEA
- ANIA_06070 (MCM DNA helicase complex subunit MCM4): contributes to, IEA
- ANIA_05992 (mini-chromosome maintenance complex protein 7): contributes to, IEA

Genes annotated directly: enables, IBA (4):
ANIA_02087, ANIA_04432, ANIA_05092, mph1

GO term: four-way junction helicase activity
Unwinding a DNA helix of DNA containing four-way junctions, including Holliday junctions, driven by ATP hydrolysis.
Identifier: GO:0009378
Synonyms: ATP-dependent four-way junction DNA helicase activity; ATP-dependent four-way junction helicase activity
Parent terms: is a DNA helicase activity
